Organism: Drosophila melanogaster
Source: Alliance of Genome Resources disease annotations
Evidence codes: IEA electronic annotation

Associated genes (1):
- Eaat1 (Excitatory amino acid transporter 1): implicated via orthology, IEA based on SLC1A1 (Hsa)

Disease: schizophrenia 18
A schizophrenia that has material basis in a mutation of the SLC1A1 gene on chromosome 9p24.2.
Identifier: DOID:0070093
Synonyms: schizophrenia susceptibility 18; SCZD18
Parent terms: is a monogenic disease; is a schizophrenia
